Phenotype: Distal lower limb muscle weakness
Species: Homo sapiens
Database: Human Phenotype Ontology gene annotations
Description: Reduced strength of the distal musculature of the legs.
Identifier: HP:0009053
Synonyms: Distal muscle weakness in lower limbs; Muscle weakness, lower limb, distal
Parent terms: is a Distal muscle weakness; is a Lower limb muscle weakness
Child terms with annotated genes: Tibialis muscle weakness (10); Peroneal muscle weakness (8)

Genes with this phenotype in their diseases (91):
- ABCD1 (ATP binding cassette subfamily D member 1): Adrenomyeloneuropathy (ORPHA:139399, very frequent)
- ABCD3 (ATP binding cassette subfamily D member 3): Oculopharyngodistal myopathy (ORPHA:98897, frequent); (OMIM:621446, 17/23)
- ADSS1 (adenylosuccinate synthase 1): myopathy, distal, 5 (OMIM:617030, 4/4); Adenylosuccinate synthetase-like 1-related distal myopathy (ORPHA:482601, frequent)
- AIFM1 (apoptosis inducing factor mitochondria associated 1): Charcot-Marie-Tooth disease X-linked recessive 4 (OMIM:310490)
- ANO5 (anoctamin 5): Distal anoctaminopathy (ORPHA:399096, very frequent); Miyoshi muscular dystrophy 3 (OMIM:613319, 7/12); Anoctamin-5-related limb-girdle muscular dystrophy R12 (ORPHA:206549, very frequent)
- ARHGAP19 (Rho GTPase activating protein 19): Charcot-Marie-Tooth disease type 2KK (OMIM:621466, 12/12)
- ATL1 (atlastin GTPase 1): Autosomal dominant spastic paraplegia type 3 (ORPHA:100984, very frequent)
- BAG3 (BAG cochaperone 3): Charcot-Marie-Tooth disease axonal type 2JJ (OMIM:621095, 5/7); autosomal dominant distal hereditary motor neuronopathy 15 (OMIM:621094, 7/8)
- BICD2 (BICD cargo adaptor 2): autosomal dominant childhood-onset proximal spinal muscular atrophy with contractures (OMIM:615290, 2/11)
- BSCL2 (BSCL2 lipid droplet biogenesis associated, seipin): Distal hereditary motor neuropathy type 5 (ORPHA:139536, frequent); neuronopathy, distal hereditary motor, type 5C (OMIM:619112)
- CCND1 (cyclin D1): Von Hippel-Lindau disease (ORPHA:892, occasional)
- CHCHD10 (coiled-coil-helix-coiled-coil-helix domain containing 10): Autosomal dominant mitochondrial myopathy with exercise intolerance (ORPHA:457050, frequent); Lower motor neuron syndrome with late-adult onset (ORPHA:276435, very frequent)
- COQ7 (coenzyme Q7, hydroxylase): autosomal recessive distal hereditary motor neuronopathy 9 (OMIM:620402, 6/6)
- COX18 (cytochrome c oxidase assembly factor COX18): Charcot-Marie-tooth disease axonal type 2MM (OMIM:621488, 8/8)
- CPT1C (carnitine palmitoyltransferase 1C): Autosomal dominant spastic paraplegia type 73 (ORPHA:444099, frequent)
- DDHD2 (DDHD domain containing 2): hereditary spastic paraplegia 54 (OMIM:615033, 9/12)
- DES (desmin): Desminopathy (ORPHA:98909, very frequent)
- DHTKD1 (dehydrogenase E1 and transketolase domain containing 1): Charcot-Marie-Tooth disease axonal type 2Q (OMIM:615025, 8/8)
- DNM2 (dynamin 2): autosomal dominant centronuclear myopathy (OMIM:160150, 1/1)
- DYSF (dysferlin): Miyoshi myopathy (ORPHA:45448, frequent)
- EGR2 (early growth response 2): Charcot-Marie-Tooth disease type 3 (OMIM:145900, 1/1)
- EMILIN1 (elastin microfibril interfacer 1): neuronopathy, distal hereditary motor, autosomal dominant 10 (OMIM:620080, 4/4)
- EXTL3 (exostosin like glycosyltransferase 3): Skeletal dysplasia-T-cell immunodeficiency-developmental delay syndrome (ORPHA:508533, occasional)
- FBLN5 (fibulin 5): Charcot-Marie-Tooth disease, demyelinating, IIA 1H (OMIM:619764, 11/15)
- FDXR (ferredoxin reductase): multiple mitochondrial dysfunctions syndrome 9B (OMIM:620887, 1/1)
- FGD4 (FYVE, RhoGEF and PH domain containing 4): Charcot-Marie-Tooth disease type 4H (OMIM:609311)
- FLNC (filamin C): FLNC-related handgrip and calf weakness-distal myopathy (ORPHA:63273, frequent)
- GARS1 (glycyl-tRNA synthetase 1): Distal hereditary motor neuropathy type 5 (ORPHA:139536, frequent)
- GDAP1 (ganglioside induced differentiation associated protein 1): Autosomal recessive Charcot-Marie-Tooth disease with hoarseness (ORPHA:101097, very frequent)
- GIPC1 (GIPC PDZ domain containing family member 1): Oculopharyngodistal myopathy (ORPHA:98897, frequent)
- GJB1 (gap junction protein beta 1): Charcot-Marie-Tooth disease X-linked dominant 1 (OMIM:302800, 6/8)
- GMPPB (GDP-mannose pyrophosphorylase B): GMPPB-related limb-girdle muscular dystrophy R19 (ORPHA:363623, occasional)
- GNB4 (G protein subunit beta 4): Charcot-Marie-Tooth disease dominant intermediate F (OMIM:615185, 7/7)
- GNE (glucosamine (UDP-N-acetyl)-2-epimerase/N-acetylmannosamine kinase): GNE myopathy (OMIM:605820, 6/9)
- HARS1 (histidyl-tRNA synthetase 1): Autosomal dominant Charcot-Marie-Tooth disease type 2W (ORPHA:488333, very frequent)
- HINT1 (histidine triad nucleotide binding protein 1): Autosomal recessive axonal neuropathy with neuromyotonia (ORPHA:324442, very frequent)
- HK1 (hexokinase 1): Charcot-Marie-Tooth disease type 4G (ORPHA:99953, very frequent); Charcot-Marie-Tooth disease type 4G (OMIM:605285, 21/21)
- HSPB1 (heat shock protein family B (small) member 1): neuronopathy, distal hereditary motor, type 2B (OMIM:608634)
- HSPB3 (heat shock protein family B (small) member 3): neuronopathy, distal hereditary motor, type 2C (OMIM:613376, 2/2)
- HSPB8 (heat shock protein family B (small) member 8): myopathy, myofibrillar, 13, with rimmed vacuoles (OMIM:621078, 9/9); neuronopathy, distal hereditary motor, type 2A (OMIM:158590)
- IBA57 (iron-sulfur cluster assembly factor IBA57): Autosomal recessive spastic paraplegia type 74 (ORPHA:468661, frequent)
- JAG2 (jagged canonical Notch ligand 2): muscular dystrophy, limb-girdle, autosomal recessive 27 (OMIM:619566, 18/23)
- JPH1 (junctophilin 1): congenital myopathy 25 (OMIM:620964, 4/4)
- KIF1A (kinesin family member 1A): neuropathy, hereditary sensory, type 2C (OMIM:614213, 8/8)
- LMNA (lamin A/C): Emery-Dreifuss muscular dystrophy 2, autosomal dominant (OMIM:181350, 21/40); Charcot-Marie-Tooth disease type 2B1 (ORPHA:98856, very frequent)
- LRP12 (LDL receptor related protein 12): Oculopharyngodistal myopathy (ORPHA:98897, frequent)
- MAPT (microtubule associated protein tau): Progressive supranuclear palsy-pure akinesia with gait freezing syndrome (ORPHA:240094, occasional)
- MATR3 (matrin 3): amyotrophic lateral sclerosis type 21 (OMIM:606070, 23/24)
- MFN2 (mitofusin 2): Autosomal dominant Charcot-Marie-Tooth disease type 2A2 (ORPHA:99947, frequent)
- MME (membrane metalloendopeptidase): Charcot-Marie-Tooth disease axonal type 2T (OMIM:617017, 10/10); Spinocerebellar ataxia type 43 (ORPHA:497764, very frequent)
- MORC2 (MORC family CW-type zinc finger 2): Autosomal dominant Charcot-Marie-Tooth disease type 2Z (ORPHA:466768, very frequent)
- MPZ (myelin protein zero): Charcot-Marie-Tooth disease type 3 (OMIM:145900, 1/1)
- MT-ATP6 (mitochondrially encoded ATP synthase 6): MT-ATP6-related mitochondrial spastic paraplegia (ORPHA:320360, frequent)
- MTMR14 (myotubularin related protein 14): autosomal dominant centronuclear myopathy (OMIM:160150, 1/1)
- MTTP (microsomal triglyceride transfer protein): Abetalipoproteinemia (ORPHA:14, occasional)
- MYH7 (myosin heavy chain 7): MYH7-related skeletal myopathy (OMIM:160500, 1/1)
- NDRG1 (N-myc downstream regulated 1): Charcot-Marie-Tooth disease type 4D (ORPHA:99950, very frequent)
- NEFL (neurofilament light chain): Charcot-Marie-Tooth disease type 2E (OMIM:607684, 1/2); Charcot-Marie-Tooth disease type 1F (ORPHA:101085, frequent)
- NOTCH2NLC (notch 2 N-terminal like C): Oculopharyngodistal myopathy (ORPHA:98897, frequent)
- NUTM2B-AS1 (NUTM2B antisense RNA 1): Oculopharyngodistal myopathy (ORPHA:98897, frequent)
- PLEC (plectin): Plectin-related limb-girdle muscular dystrophy R17 (ORPHA:254361, occasional)
- PMP2 (peripheral myelin protein 2): Charcot-Marie-Tooth disease, demyelinating, type 1G (OMIM:618279, 3/3)
- PMP22 (peripheral myelin protein 22): Charcot-Marie-Tooth disease type 1E (ORPHA:90658, very frequent); Acute inflammatory demyelinating polyradiculoneuropathy (ORPHA:98916, frequent); Charcot-Marie-Tooth disease type 3 (OMIM:145900, 1/1)
- PNKP (polynucleotide kinase 3'-phosphatase): Ataxia-oculomotor apraxia type 4 (ORPHA:459033, occasional)
- PNPLA6 (patatin like domain 6, lysophospholipase): hereditary spastic paraplegia 39 (OMIM:612020)
- PRX (periaxin): Charcot-Marie-Tooth disease type 3 (OMIM:145900, 1/1)
- RAB7A (RAB7A, member RAS oncogene family): Charcot-Marie-Tooth disease type 2B (OMIM:600882, 1/1)
- REEP1 (receptor accessory protein 1): Distal hereditary motor neuropathy type 5 (ORPHA:139536, frequent)
- RILPL1 (Rab interacting lysosomal protein like 1): Oculopharyngodistal myopathy (ORPHA:98897, frequent)
- RTN2 (reticulon 2): neuronopathy, distal hereditary motor, autosomal recessive 11, with spasticity (OMIM:620854, 13/13)
- SBF1 (SET binding factor 1): Charcot-Marie-Tooth disease type 4B3 (OMIM:615284, 3/3)
- SBF2 (SET binding factor 2): Charcot-Marie-Tooth disease type 4B2 (ORPHA:99956, very frequent)
- SCYL1 (SCY1 like pseudokinase 1): Acute infantile liver failure-cerebellar ataxia-peripheral sensory motor neuropathy syndrome (ORPHA:466794, frequent)
- SECISBP2 (SECIS binding protein 2): Short stature-delayed bone age due to thyroid hormone metabolism deficiency (ORPHA:171706, occasional)
- SLC12A6 (solute carrier family 12 member 6): Charcot-Marie-Tooth disease, axonal, IIa 2II (OMIM:620068, 3/3)
- SLC5A6 (solute carrier family 5 member 6): peripheral motor neuropathy, childhood-onset, biotin-responsive (OMIM:619903, 3/5)
- SMPX (small muscle protein X-linked): myopathy, distal, 7, adult-onset, X-linked (OMIM:301075, 10/10)
- SNUPN (snurportin 1): muscular dystrophy, limb-girdle, autosomal recessive 29 (OMIM:620793, 21/23)
- SORD (sorbitol dehydrogenase): neuronopathy, distal hereditary motor, autosomal recessive 8 (OMIM:618912, 43/44)
- SPG11 (SPG11 vesicle trafficking associated, spatacsin): Charcot-Marie-Tooth disease axonal type 2X (OMIM:616668, 29/29)
- SPTAN1 (spectrin alpha, non-erythrocytic 1): neuronopathy, distal hereditary motor, autosomal dominant 11 (OMIM:620528, 11/11); spastic paraplegia 91, autosomal dominant, with or without cerebellar ataxia (OMIM:620538, 9/22)
- SPTLC2 (serine palmitoyltransferase long chain base subunit 2): neuropathy, hereditary sensory and autonomic, type 1C (OMIM:613640, 2/2)
- TCAP (titin-cap): autosomal recessive limb-girdle muscular dystrophy type 2G (OMIM:601954)
- TDP1 (tyrosyl-DNA phosphodiesterase 1): Spinocerebellar ataxia with axonal neuropathy type 1 (ORPHA:94124, frequent)
- TPM3 (tropomyosin 3): congenital myopathy 4B, autosomal recessive (OMIM:609284)
- TRPV4 (transient receptor potential cation channel subfamily V member 4): Charcot-Marie-Tooth disease axonal type 2C (OMIM:606071, 39/42); autosomal dominant distal hereditary motor neuronopathy 8 (OMIM:600175, 20/20)
- TUBA4A (tubulin alpha 4a): congenital myopathy 26 (OMIM:621225, 2/2)
- VCP (valosin containing protein): Charcot-Marie-Tooth disease type 2Y (OMIM:616687, 4/5); Autosomal dominant Charcot-Marie-Tooth disease type 2Y (ORPHA:435387, occasional)
- VHL (von Hippel-Lindau tumor suppressor): Von Hippel-Lindau disease (ORPHA:892, occasional)
- VWA1 (von Willebrand factor A domain containing 1): neuronopathy, distal hereditary motor, autosomal recessive 7 (OMIM:619216, 15/16)
- WARS1 (tryptophanyl-tRNA synthetase 1): neuronopathy, distal hereditary motor, type 9 (OMIM:617721, 7/7)

Further genes annotated to more specific terms (5):
FKTN, MTRFR, GYG1, TTN, SARDH
